Compound: VORINOSTAT
Species: Homo sapiens
Database: DGIdb

Targets (46):
- TUBB2B (tubulin beta 2B class IIb): DTC
- PAX8 (paired box 8): DTC
- NFE2L2 (NFE2 like bZIP transcription factor 2): DTC
- CHD4 (chromodomain helicase DNA binding protein 4): PharmGKB
- IDH1 (isocitrate dehydrogenase (NADP(+)) 1): JAX-CKB
- TUBA1B (tubulin alpha 1b): DTC
- NR0B1 (nuclear receptor subfamily 0 group B member 1): DTC
- TUBA3E (tubulin alpha 3e): DTC
- HDAC11 (histone deacetylase 11): inhibitor; ClearityFoundationClinicalTrial, DTC, GuideToPharmacology, TALC
- TUBB6 (tubulin beta 6 class V): DTC
- BIRC5 (baculoviral IAP repeat containing 5): NCI
- BRAF (B-Raf proto-oncogene, serine/threonine kinase): JAX-CKB
- HDAC5 (histone deacetylase 5): inhibitor; DTC, GuideToPharmacology, TALC
- HDAC2 (histone deacetylase 2): inhibitor; ChEMBL, DTC, GuideToPharmacology, TALC, TEND, TdgClinicalTrial
- ERBB2 (erb-b2 receptor tyrosine kinase 2): NCI
- CFTR (CF transmembrane conductance regulator): DTC
- HDAC8 (histone deacetylase 8): inhibitor; DTC, GuideToPharmacology, TALC, TEND
- GNA11 (G protein subunit alpha 11): CGI
- FBXW7 (F-box and WD repeat domain containing 7): JAX-CKB
- TUBA4A (tubulin alpha 4a): DTC
- HDAC4 (histone deacetylase 4): inhibitor; DTC, TALC
- TUBB3 (tubulin beta 3 class III): DTC
- TUBA3C (tubulin alpha 3c): DTC
- TUBB (tubulin beta class I): DTC
- MYC (MYC proto-oncogene, bHLH transcription factor): NCI
- BAP1 (BRCA1 associated deubiquitinase 1): CIViC
- TUBB2A (tubulin beta 2A class IIa): DTC
- TUBB1 (tubulin beta 1 class VI): DTC
- TP53 (tumor protein p53): CIViC, JAX-CKB
- TUBB4B (tubulin beta 4B class IVb): DTC
- TUBA1C (tubulin alpha 1c): DTC
- HDAC3 (histone deacetylase 3): inhibitor; ChEMBL, DTC, GuideToPharmacology, TALC, TEND, TdgClinicalTrial
- HDAC7 (histone deacetylase 7): inhibitor; DTC, TALC
- PTEN (phosphatase and tensin homolog): JAX-CKB
- HDAC9 (histone deacetylase 9): inhibitor; CIViC, ClearityFoundationClinicalTrial, DTC, GuideToPharmacology, TALC
- TUBB4A (tubulin beta 4A class IVa): DTC
- ACE (angiotensin I converting enzyme): DTC
- UGT2B17 (UDP glucuronosyltransferase family 2 member B17): PharmGKB
- HDAC1 (histone deacetylase 1): inhibitor; ChEMBL, DTC, GuideToPharmacology, TALC, TEND, TTD, TdgClinicalTrial
- GMNN (geminin DNA replication inhibitor): DTC
- RB1 (RB transcriptional corepressor 1): JAX-CKB
- TUBA3D (tubulin alpha 3d): DTC
- TUBA1A (tubulin alpha 1a): DTC
- HDAC6 (histone deacetylase 6): inhibitor; ChEMBL, DTC, GuideToPharmacology, TALC, TEND, TdgClinicalTrial
- HDAC10 (histone deacetylase 10): inhibitor; ClearityFoundationClinicalTrial, DTC, GuideToPharmacology, TALC
- TUBB8 (tubulin beta 8 class VIII): DTC
